Gene list: Cataract posterior polar 3
Species: Homo sapiens
Database: Enrichr library Rare Diseases AutoRIF Gene Lists
Set type: genes associated with a disease
Resource: https://amp.pharm.mssm.edu/geneshot/

Genes (31):
ABO, APC, APCS, ATR, BFSP1, CAD, CHMP4B, CRYAB, CRYBA1, CRYBB2, CRYGD, EMD, GJA3, HSF4, KIT, LIM2, MIP, MYC, OCA2, OTX2, PAX6, PITX3, POLE, PTGS2, REN,
RHO, RHOJ, SIX1, SIX4, SIX6, TCF3
